Von Willebrand Factor, Deficiency
Rattus norvegicus, Rat Genome Database disease ontology annotations

Identifier: DOID:9007584
Synonyms: REDUCED VON WILLEBRAND FACTOR ACTIVITY
Parent terms: is a von Willebrand's disease
Evidence codes: ISO sequence orthology

Genes annotated directly (1):
- Vwf (von Willebrand factor): ISO from ClinVar PMID:10669167
